Gene set: cellular response to topologically incorrect protein (GO:0035967)
Species: Caenorhabditis elegans
Database: WormEnrichr library GO Biological Process 2018
Set type: genes annotated to a Gene Ontology biological process

Genes (11):
- aip-1 (AN1-type domain-containing protein)
- ced-1 (Cell death abnormality protein 1)
- F11F1.1 (DUF148 domain-containing protein;SXP/RAL-2 family protein Ani s 5-like cation-binding domain-containing protein)
- hsp-1 (Heat shock protein hsp-1)
- hsp-3 (Heat shock 70 kDa protein C)
- hsp-4 (Endoplasmic reticulum chaperone BiP homolog;Heat shock 70 kDa protein D)
- hsp-6 (Heat shock protein hsp-6)
- hsp-70 (Heat shock protein 70)
- ooc-5 (Torsin-like protein)
- stc-1 (Heat shock 70 kDa protein 13)
- tor-2 (Torsin)
